skeletal muscle (part 2 of 4)
Mus musculus, Alliance of Genome Resources curated wild-type expression

Identifier: EMAPA:35988
Parent terms: part of skeletal musculature
Child terms with annotated genes: pectoral girdle and thoracic body wall muscle (82); tongue muscle (453); rectus abdominis (4); transversus abdominis (4); axial muscle (136); latissimus dorsi (10); pelvic girdle muscle (19); digastric (2); masseter (38); mylohyoid (10); sternomastoid (7); temporalis (12); pterygoid (5); skeletal muscle tissue (307); oblique abdominal muscle (6); orbicularis oculi (1); limb muscle (747); neck muscle (24); cleidocephalicus muscle (2); tail muscle (3)
Aspect: anatomical structure
Further genes annotated only to more specific terms: 864

Genes expressed here, continued:
- Glg1: (TS28, northern) PMID:20023171
- Dab2ip: (TS28, western) PMID:19033661
- Bbc3: (TS27, RT-PCR) PMID:25940086
- Itga2 (integrin alpha 2): (TS28, RT-PCR)
- Itln1: (TS28, immunohistochemistry) PMID:15222482; (TS28, RT-PCR) PMID:15222482
- Supt4a: (TS28, northern) PMID:8786137
- Ankk1: (TS25, immunohistochemistry) PMID:29758057; (TS22, immunohistochemistry) PMID:29758057
- Btnl2: (TS28, RT-PCR) PMID:10803852
- Foxo6: (TS28, RT-PCR) PMID:28077597
- Rnase1 (ribonuclease, RNase A family, 1 (pancreatic)): (TS28, RT-PCR)
- Thsd1: (TS28, northern) PMID:16455951; (TS28, RT-PCR) PMID:16455951
- Capn7: (TS28, RT-PCR); (TS28, knock-in reporter)
- Cd40 (CD40 antigen): (TS28, RT-PCR)
- Fus: (TS28, western) PMID:11422378; (TS28, immunohistochemistry) PMID:27418600
- Rad21: (TS28, RT-PCR)
- En1 (engrailed 1): (TS28, RT-PCR)
- Fen1: (TS28, RT-PCR) PMID:15967598
- Mapk1: (TS28, RT-PCR); (TS28, northern) PMID:14566055
- Dgcr6: (TS28, RT-PCR) PMID:14614146; (TS28, northern) PMID:9605865
- Nck2: (TS28, northern) PMID:9737977; (TS28, western) PMID:12808099
- Cbr1: (TS22, RNA in situ) PMID:12466854
- Ankrd1: (TS21, RNA in situ) PMID:9382869; (TS20, RNA in situ) PMID:9382869
- Casq2: (TS27, RT-PCR) PMID:22411552
- Atp11a (ATPase, class VI, type 11A): (TS28, northern) PMID:11015572
- Socs2: (TS28, northern) PMID:11401434
- Bcl2l10: (TS28, northern) PMID:9878060
- Hivep1: (TS27, northern) PMID:10825206
- Actb: (TS28, northern) PMID:12191433
- Cdk11b: (TS28, northern) PMID:2069872
- Ckmt1: (TS28, western) PMID:24587121; (TS28, RT-PCR) PMID:24587121
- Barx2: (TS28, RNase protection) PMID:11278942; (TS28, northern) PMID:11278942
- Ptprm: (TS28, northern) PMID:9510027
- Atxn3: (TS26, immunohistochemistry) PMID:20668528; (TS28, western) PMID:15233999; 3 more
- Parva: (TS28, northern) PMID:11171322
- Nprl3: (TS28, northern) PMID:8838797
- Hira: (TS28, RT-PCR) PMID:14614146
- Capn6: (TS24, RNA in situ) PMID:10559499
- Rarg: (TS28, RT-PCR)
- Rarb: (TS28, northern) PMID:1846599
- Atp1b1: (TS28, northern) PMID:7573462
- Atp6v0b: (TS28, northern) PMID:11441017
- Syngr1: (TS28, northern) PMID:9760194; (TS25, RNA in situ) PMID:9760194
- Tuba1a: (TS28, RT-PCR) PMID:20466094
- Htr2a: (TS28, RT-PCR)
- Smad3: (TS28, RT-PCR) PMID:28077597
- Cdk18 (cyclin dependent kinase 18): (TS28, northern) PMID:1437147
- Abcd4: (TS28, northern) PMID:9738957; (TS28, northern) PMID:10504404
- Egln3: (TS24, immunohistochemistry) PMID:10543731
- Scpep1: (TS28, immunohistochemistry) PMID:16461364; (TS23, immunohistochemistry) PMID:16461364; 1 more
- Grin2a: (TS28, RT-PCR)
- Gsdme: (TS28, RT-PCR); (TS28, northern) PMID:8649829
- Plk3: (TS28, RT-PCR) PMID:21574244
- Mmd: (TS28, RT-PCR) PMID:28077597
- Gpr65: (TS28, RT-PCR)
- Hspb8: (TS28, northern) PMID:11133685
- Cd276: (TS28, RT-PCR) PMID:12906861
- Lgals3bp: (TS28, RT-PCR)
- Stk16 (serine/threonine kinase 16): (TS28, northern) PMID:9712705; (TS28, northern) PMID:9878782
- Abcd2: (TS28, northern) PMID:10504404
- Gad2: (TS28, RT-PCR)
- Alyref: (TS28, northern) PMID:9119228
- Meox2: (TS28, RT-PCR) PMID:28077597
- Epas1: (TS28, RNA in situ) PMID:9178256; (TS28, northern) PMID:9113979; 1 more
- Pam16: (TS23, immunohistochemistry) PMID:12704206; (TS22, immunohistochemistry) PMID:12704206; 2 more
- Adamts19: (TS28, RT-PCR) PMID:12617826
- Ess2 (ess-2 splicing factor): (TS28, RT-PCR) PMID:14614146; (TS28, northern) PMID:9499415
- Bad: (TS28, RT-PCR)
- Bmp8a: (TS28, RT-PCR)
- En2: (TS28, RT-PCR)
- Prkd3 (protein kinase D3): (TS26, RNA in situ) PMID:16377259; (TS24, immunohistochemistry) PMID:18439271; 1 more
- Syt15: (TS28, RT-PCR) PMID:12788067
- Col28a1: (TS28, RNA in situ) PMID:20830809
- Zfp125: (TS27, RT-PCR) PMID:10196477; (TS27, northern) PMID:10196477; 2 more
- Sar1a: (TS24, RNA in situ) PMID:15226823
- Pim2: (TS28, northern) PMID:15199164; (TS28, northern) PMID:9294606
- Slc22a4: (TS28, RT-PCR) PMID:11010964
- Lpl (lipoprotein lipase): (TS28, northern) PMID:8013374
- Mirg: (TS23, RNA in situ) PMID:22033866
- Jak2: (TS28, RT-PCR)
- Nr4a3: (TS28, RT-PCR) PMID:10701778; (TS28, northern) PMID:10701778
- Ets2: (TS22, RNA in situ) PMID:12466854
- Casp9: (TS28, northern) PMID:9708736
- Atp6v1c1: (TS28, northern) PMID:12527205
- Tgif1: (TS26, RT-PCR) PMID:15749073; (TS28, northern) PMID:8901052; 2 more
- Neb: (TS23, immunohistochemistry) PMID:20368620
- Kmt5b: (TS28, northern) PMID:18676810
- Ern1: (TS28, RT-PCR) PMID:11146108
- Acvr2a: (TS28, RT-PCR) PMID:9610356
- Slc43a3: (TS28, northern) PMID:11704567
- Pim3 (Pim3, proto-oncogene, serine/threonine kinase): (TS28, northern) PMID:15199164
- Ccr9: (TS28, northern) PMID:10229797
- Yes1: (TS28, northern) PMID:8570184
- Fermt2: (TS28, RT-PCR) PMID:16876785; (TS28, northern) PMID:16876785
- Emilin2 (elastin microfibril interfacer 2): (TS28, RT-PCR) PMID:14996434; (TS27, RT-PCR) PMID:14996434
- Cts8: (TS28, northern) PMID:10885754
- Plcb1 (phospholipase C, beta 1): (TS28, RT-PCR)
- Gpx4: (TS28, RT-PCR) PMID:16458079
- Slc2a8: (TS28, western) PMID:10860996; (TS28, northern) PMID:10860996
- Plcg1: (TS28, RT-PCR)
- Gpr75 (G protein-coupled receptor 75): (TS28, RT-PCR) PMID:17001303
- Mknk2: (TS28, northern) PMID:9155017
- Serpinb2: (TS28, RT-PCR) PMID:8902998
- Nbn: (TS28, northern) PMID:10640816
- Rgs2: (TS28, RT-PCR)
- Nedd8: (TS28, western) PMID:15183309
- Calb2: (TS28, RT-PCR)
- Tpsb2: (TS28, RT-PCR) PMID:14583634
- Smad5: (TS20, RNA in situ) PMID:9076683; (TS28, northern) PMID:10079220; 1 more
- Gps1: (TS28, western) PMID:15183309
- H2-M3: (TS28, RT-PCR) PMID:18416856
- Zmym3: (TS28, northern) PMID:10662551
- Socs3: (TS28, northern) PMID:9032278
- Eif1a: (TS28, northern) PMID:9753744
- Tnfrsf8: (TS28, RT-PCR)
- Tubb3 (tubulin, beta 3 class III): (TS28, RT-PCR) PMID:20466094
- Ptpru: (TS28, northern) PMID:9054423; (TS28, northern) PMID:9272866
- Fbxo5: (TS28, RT-PCR) PMID:16456547
- Dbnl: (TS28, western) PMID:10637315; (TS28, northern) PMID:10637315
- Cep250: (TS28, RT-PCR)
- Trib2: (TS22, knock-in reporter) PMID:18593568
- Elavl4: (TS28, RT-PCR) PMID:20584986
- Adcy3: (TS28, RT-PCR)
- Rtn4r: (TS28, RT-PCR) PMID:14614146
- Vangl2: (TS28, northern) PMID:11431695
- Stac3: (TS22, RNA in situ) PMID:23818578; (TS28, northern) PMID:23818578; 1 more
- Wnt9b: (TS28, RT-PCR) PMID:11786923
- Slc22a27: (TS28, RT-PCR) PMID:19417012
- Irs4: (TS28, RT-PCR) PMID:10067860
- Hoxb6: (TS28, RT-PCR)
- Adgrf5: (TS28, RT-PCR) PMID:23590306
- Cat: (TS26, RT-PCR) PMID:32152094; (TS28, RT-PCR) PMID:32152094
- Fscn1: (TS22, RNA in situ) PMID:15465486; (TS20, RNA in situ) PMID:15465486
- Klhl41: (TS28, immunohistochemistry) PMID:22562206; (TS23, RNA in situ) PMID:28826497; 2 more
- Tbcb (tubulin folding cofactor B): (TS28, northern) PMID:17217416
- Rpgr: (TS28, northern) PMID:9677393
- Sema3d: (TS28, RT-PCR) PMID:25839327
- Mast1: (TS24, RNA in situ) PMID:15226823
- Lama2: (TS27, RNase protection) PMID:7795883; (TS27, RT-PCR) PMID:8719886; 2 more
- Mybl2: (TS28, northern) PMID:8808690; (TS23, RNA in situ) PMID:8808690
- Plxna2: (TS22, RNA in situ) PMID:15661641
- Adam21: (TS28, RT-PCR)
- Hic1: (TS28, RT-PCR) PMID:21309068
- Ece1 (endothelin converting enzyme 1): (TS28, northern) PMID:10811845
- Slc22a29: (TS28, RT-PCR) PMID:19417012
- Lmcd1: (TS20, RNA in situ) PMID:14516664
- Gab1: (TS28, northern) PMID:8906793
- Prdm14: (TS28, RT-PCR) PMID:19043588
- Gbe1: (TS27, RT-PCR) PMID:21856731; (TS28, western) PMID:21856731; 1 more
- Ptpn13: (TS28, northern) PMID:7832766
- Rimkla: (TS28, northern) PMID:21454531; (TS28, RT-PCR) PMID:21454531
- Tac2: (TS28, RT-PCR)
- Kpna1: (TS28, RT-PCR) PMID:12034493; (TS28, RT-PCR)
- Med15: (TS28, RT-PCR) PMID:14614146
- Skil: (TS21, RNA in situ) PMID:8834472; (TS28, RT-PCR) PMID:22767605; 3 more
- Mapk14: (TS28, western) PMID:28153048
- Tgfb1: (TS23, immunohistochemistry) PMID:3320058; (TS23, immunohistochemistry) PMID:9724050; 4 more
- E2f3: (TS23, RNA in situ) PMID:9376316; (TS26, RNA in situ) PMID:9376316
- Zfp51 (zinc finger protein 51): (TS28, northern) PMID:10384051
- Trmt2a: (TS28, RT-PCR) PMID:14614146
- Atp2b1: (TS26, RNA in situ) PMID:10434059
- Slc25a5: (TS24, RNA in situ) PMID:15226823; (TS28, western) PMID:27048932; 1 more
- Sephs2: (TS28, northern) PMID:8986768
- Gtf2ird1: (TS27, knock-in reporter) PMID:17239664
- Zfp207: (TS24, RNA in situ) PMID:15226823; (TS26, RT-PCR) PMID:26586428
- Wnt1: (TS28, RT-PCR)
- Alk: (TS21, immunohistochemistry) PMID:16458083; (TS22, immunohistochemistry) PMID:16458083; 3 more
- Ryk: (TS28, northern) PMID:1334548; (TS28, RT-PCR)
- Nes: (TS24, RNA in situ) PMID:15226823
- Arl4a: (TS28, northern) PMID:10980193
- Id1: (TS28, RT-PCR)
- Lima1: (TS28, RT-PCR) PMID:11179679
- Zfp62: (TS28, RNA in situ) PMID:8808410; (TS28, northern) PMID:8808410
- Flt1: (TS28, RT-PCR)
- Metrn: (TS28, northern) PMID:18059000; (TS28, northern) PMID:15085178
- Hoxb9: (TS28, RT-PCR)
- Agtrap: (TS28, RT-PCR) PMID:27914912
- Mkx: (TS21, RNA in situ) PMID:16426902; (TS22, RNA in situ) PMID:16426902; 1 more
- Tmem258: (TS28, RT-PCR) PMID:15967598
- Prkcg (protein kinase C, gamma): (TS28, RT-PCR)
- Selenon: (TS28, western) PMID:21858002
- Fgd5: (TS28, RT-PCR) PMID:22328776
- Ucp2: (TS28, northern) PMID:9666083
- Styxl2: (TS28, western) PMID:38829202; (TS27, western) PMID:38829202
- Bcl2l1: (TS28, RT-PCR)
- Kcnh2: (TS21, RNA in situ) PMID:14643686
- Pja2 (praja ring finger ubiquitin ligase 2): (TS26, RT-PCR) PMID:26586428
- Cdh23: (TS28, RT-PCR) PMID:11138008
- Inpp5f: (TS28, northern) PMID:15964807
- Usp10: (TS28, RT-PCR)
- Hspb1: (TS28, RT-PCR)
- Igh-8: (TS28, RT-PCR)
- Capzb: (TS26, RT-PCR) PMID:26586428
- Skint3: (TS28, RT-PCR) PMID:18408721
- Gk: (TS28, northern) PMID:15845384
- H2-Q1: (TS28, RT-PCR) PMID:18416856
- Gpr83: (TS28, RT-PCR)
- Slc25a32: (TS28, RT-PCR) PMID:35727412; (TS28, western) PMID:35727412
- Fgf4: (TS21, RNA in situ) PMID:7684245
- Acrv1: (TS28, RT-PCR)
- Lgals9: (TS28, RNA in situ) PMID:9153289; (TS28, northern) PMID:9038233; 2 more
- Slc22a21 (solute carrier family 22 (organic cation transporter), member 21): (TS28, RT-PCR) PMID:11010964
- Clgn: (TS28, RT-PCR)
- Nusap1: (TS28, northern) PMID:20807801
- Ofcc1: (TS22, RNA in situ) PMID:19766735
- E2f6: (TS28, RT-PCR) PMID:14614146
- Septin5: (TS28, RT-PCR) PMID:14614146
- Ptdss1: (TS28, northern) PMID:12361952
- Nkx2-5: (TS20, immunohistochemistry) PMID:9621431
- Elp1: (TS28, northern) PMID:11747609
- Crhr2: (TS28, RT-PCR) PMID:15514029
- Ccr2: (TS28, RT-PCR)
- Ndn: (TS20, RNA in situ) PMID:14643685; (TS26, western) PMID:15272023
- Nol6: (TS28, western) PMID:11895476; (TS28, immunohistochemistry) PMID:11895476
- Pcgf6 (polycomb group ring finger 6): (TS28, western) PMID:12167161
- Suv39h2: (TS28, northern) PMID:11094092
- Skint10: (TS28, RT-PCR) PMID:18408721
- Cdk9: (TS28, northern) PMID:9766517; (TS20, western) PMID:20940258; 2 more
- Uspl1: (TS28, RT-PCR) PMID:20019802
- Opa1: (TS25, immunohistochemistry) PMID:15161824
- Ywhah (tyrosine 3-monooxygenase/tryptophan 5-monooxygenase activation protein, eta polypeptide): (TS28, RT-PCR)
- Pkm (pyruvate kinase, muscle): (TS28, northern) PMID:9545585; (TS28, RT-PCR) PMID:9545585; 2 more
- Sco1: (TS28, immunohistochemistry) PMID:20864674
- Sox6: (TS28, northern) PMID:10760285; (TS28, RT-PCR)
- Esrra: (TS28, RT-PCR); (TS28, northern) PMID:9256346; 1 more
- Zfp354c: (TS23, northern) PMID:12070276; (TS27, northern) PMID:12070276; 2 more
- Raf1: (TS24, northern) PMID:1690378; (TS28, northern) PMID:1690378; 1 more
- Atn1: (TS28, northern) PMID:9070948
- Erbb4: (TS23, RNA in situ) PMID:9342050; (TS20, RNA in situ) PMID:9342050; 1 more
- Irf9: (TS28, RT-PCR)
- Adgrb3: (TS28, western) PMID:15225653
- Agrn (agrin): (TS20, immunohistochemistry) PMID:10842087
- Sgsm3: (TS28, northern) PMID:17509819
- Hpn: (TS28, northern) PMID:9395459
- Rps4x: (TS28, RT-PCR)
- Cidec (cell death-inducing DFFA-like effector c): (TS28, RT-PCR)
- Sod2: (TS25, RNA in situ) PMID:21710439; (TS23, RNA in situ) PMID:21710439; 10 more
- H2-Q2: (TS28, RT-PCR) PMID:18416856
- Bin1: (TS24, RNA in situ) PMID:15226823; (TS20, RNA in situ) PMID:19633357
- Fancg: (TS28, northern) PMID:11918676
- Kif21a: (TS28, western) PMID:22465342
- Syt1: (TS24, RNA in situ) PMID:15226823
- Skint8 (selection and upkeep of intraepithelial T cells 8): (TS28, RT-PCR) PMID:18408721
- Ppp2r3a: (TS28, immunohistochemistry) PMID:18715506; (TS28, northern) PMID:18715506
- Sco2: (TS28, immunohistochemistry) PMID:20864674
- Ubb (ubiquitin B): (TS28, RT-PCR) PMID:15265030
- Mef2c: (TS24, RNA in situ) PMID:8026334; (TS21, RNA in situ) PMID:8026334; 1 more
- Tfcp2: (TS28, RT-PCR) PMID:8157699; (TS28, western) PMID:8157699
- Gabbr1: (TS28, RT-PCR)
- Atp6v1b2: (TS28, RT-PCR) PMID:17971301
- Vwf: (TS28, RT-PCR) PMID:16956626
- Spin1: (TS27, RT-PCR) PMID:29168801
- Slc38a3: (TS24, RNA in situ) PMID:15226823
- Otulin: (TS28, western) PMID:27523608
- Hoxa5: (TS21, RNA in situ) PMID:2891502; (TS28, RT-PCR)
- Lss: (TS22, RNA in situ) PMID:12466854
- Eya1: (TS28, northern) PMID:9020840
- Mir23a (microRNA 23a): (TS27, RT-PCR) PMID:22771720; (TS21, RT-PCR) PMID:22771720; 2 more
- Hccs: (TS28, RT-PCR)
- Mlf1: (TS28, western) PMID:15116101
- Magi1: (TS28, northern) PMID:9395497
- Luc7l: (TS28, RT-PCR) PMID:15474286; (TS28, northern) PMID:15474286
- Nme3: (TS28, northern) PMID:12383506
- Timp4: (TS28, northern) PMID:9013889
- Nrdc (nardilysin convertase): (TS28, RT-PCR) PMID:21574244
- Igf2: (TS26, RNA in situ) PMID:11139285; (TS26, RT-PCR) PMID:11231066; 9 more
- Mnat1: (TS28, RT-PCR)
- Pdhx: (TS28, northern) PMID:10568747; (TS22, RNA in situ) PMID:10568747; 1 more
- Stra6: (TS21, RNA in situ) PMID:9203140
- P2rx5 (purinergic receptor P2X, ligand-gated ion channel, 5): (TS25, immunohistochemistry) PMID:23271560; (TS21, immunohistochemistry) PMID:23271560
- Mtss1: (TS20, RNA in situ) PMID:12482861
- Atp1a2: (TS28, northern) PMID:7573462; (TS24, RNA in situ) PMID:8203495
- Trpc2: (TS27, RT-PCR) PMID:22411552
- Tgfa: (TS28, RT-PCR)
- Rnf31 (ring finger protein 31): (TS28, western) PMID:14678832; (TS27, western) PMID:14678832; 2 more
- Etv6 (ets variant 6): (TS28, northern) PMID:9250681
- Txnrd2: (TS28, RT-PCR) PMID:14614146
- Htr2c: (TS28, RT-PCR)
- Dvl2: (TS28, RT-PCR)
- Mpg: (TS28, northern) PMID:8838797
- Tmsb15b2: (TS28, RT-PCR) PMID:19233202
- Sox11: (TS28, RT-PCR)
- Rb1cc1: (TS25, immunohistochemistry) PMID:15375585; (TS26, immunohistochemistry) PMID:15968549
- Slc6a13: (TS28, RT-PCR)
- Etfa: (TS28, western) PMID:35727412
- Nf2: (TS28, RT-PCR) PMID:7981675
- Snrpa1: (TS28, northern) PMID:12036604
- Fmnl1: (TS28, northern) PMID:10958683
- Cse1l: (TS28, northern) PMID:11564884
- Timp3: (TS28, northern) PMID:9013889
- Tor2a: (TS28, western) PMID:20015956
- Grid1 (glutamate receptor, ionotropic, delta 1): (TS28, RT-PCR)
- Tfpi: (TS28, northern) PMID:9974373
- H2-K1: (TS28, RT-PCR) PMID:18416856
- Syne1: (TS28, immunohistochemistry) PMID:19509342
- Tlr2: (TS28, RT-PCR)
- Ntn4: (TS28, northern) PMID:10940631
- Adcy7: (TS28, RT-PCR); (TS28, knock-in reporter)
- Penk: (TS28, RT-PCR)
- Dvl3: (TS28, RT-PCR)
- Atp5pf (ATP synthase peripheral stalk subunit F6): (TS22, RNA in situ) PMID:12466854
- Gabpa: (TS28, northern) PMID:15656975; (TS28, RT-PCR) PMID:15656975; 1 more
- Bach1: (TS28, northern) PMID:8887638
- Ccr4: (TS28, RT-PCR)
- Mdm2: (TS28, RT-PCR)
- Gpr19: (TS28, RT-PCR)
- Pot1b: (TS28, RT-PCR) PMID:17053789
- Twsg1: (TS28, RT-PCR)
- Slc35b2 (solute carrier family 35, member B2): (TS24, RNA in situ) PMID:15226823
- Dcn: (TS23, RT-PCR) PMID:11820791; (TS28, northern) PMID:11152695
- Sirt2 (sirtuin 2): (TS28, western) PMID:21791548
- Cblc: (TS28, northern) PMID:11162497
- Agr2: (TS28, northern) PMID:9790916
- Hopx: (TS23, immunohistochemistry) PMID:14516659; (TS27, RT-PCR) PMID:17192267; 1 more
- Tubb2a: (TS28, RT-PCR)
- Slc27a1 (solute carrier family 27 (fatty acid transporter), member 1): (TS28, northern) PMID:9671728
- Hoxa13: (TS28, RT-PCR)
- Jak3: (TS28, RT-PCR)
- Apob (apolipoprotein B): (TS28, RT-PCR) PMID:15265030
- Cnr1: (TS28, RT-PCR)
- Tcf4: (TS28, northern) PMID:8978694
- Tfap4: (TS28, western) PMID:16924111; (TS28, northern) PMID:16924111
- Lims1: (TS28, northern) PMID:12651156; (TS24, RNA in situ) PMID:12651156
- Podxl: (TS28, northern) PMID:15661640
- Mir133b: (TS20, RNA in situ) PMID:27471470
- Ghr: (TS28, RT-PCR)
- Hgf: (TS28, RT-PCR); (TS21, immunohistochemistry) PMID:14517989
- Hus1: (TS28, northern) PMID:10395797
- Plp1: (TS21, immunohistochemistry) PMID:15139298
- Csl: (TS22, RNA in situ) PMID:17626619
- Sln: (TS27, western) PMID:22411552; (TS27, RT-PCR) PMID:22411552; 1 more
- Acta1: (TS28, RT-PCR); (TS23, RNA in situ) PMID:2211821; 3 more
- Sema3b: (TS23, RNA in situ) PMID:7748561
- E2f4: (TS23, RNA in situ) PMID:9376316
- Hoxd3: (TS28, RT-PCR)
- Wnt9a: (TS28, RT-PCR) PMID:11836627
- Ppara: (TS28, RT-PCR) PMID:10672038
- Fndc5: (TS28, northern) PMID:12112469; (TS28, northern) PMID:12384288
- Ptprs: (TS28, northern) PMID:7529177; (TS24, RNA in situ) PMID:9784606; 1 more
- Scg3: (TS28, RT-PCR)
- Jag1: (TS28, northern) PMID:10551863
- Atp6v0a1: (TS28, RT-PCR) PMID:10702241; (TS28, northern) PMID:10702241; 1 more
- Popdc2: (TS22, RNA in situ) PMID:18189275; (TS25, knock-in reporter) PMID:18189275; 6 more
- Pabpc1: (TS27, RT-PCR) PMID:28653618; (TS28, RT-PCR) PMID:28653618; 2 more
- Myoc (myocilin): (TS28, northern) PMID:10320784
- Vcan: (TS28, RT-PCR) PMID:8530092; (TS28, immunohistochemistry) PMID:23233679; 1 more
- Lnx1: (TS28, northern) PMID:9535908
- Litaf: (TS28, northern) PMID:15025820
- Grm3: (TS28, RT-PCR)
- Ca3: (TS22, RNA in situ) PMID:17626619
- Lipg: (TS28, northern) PMID:10318835; (TS28, RT-PCR) PMID:15576837
- Hrc (histidine rich calcium binding protein): (TS28, RT-PCR) PMID:15777620
- Pik3ip1: (TS28, northern) PMID:17475214
- Brwd1 (bromodomain and WD repeat domain containing 1): (TS22, RNA in situ) PMID:12466854
- Laptm4a: (TS28, RT-PCR)
- Mea1: (TS28, RT-PCR)
- Slc6a12: (TS28, RT-PCR)
- Lmo2: (TS28, northern) PMID:9736723
- Hp: (TS28, northern) PMID:9300815
- Son: (TS22, RNA in situ) PMID:12466854
- Trpc7: (TS27, RT-PCR) PMID:22411552
- Vil1: (TS28, RT-PCR)
- Coro6: (TS28, RT-PCR) PMID:25313962
- Eya4: (TS28, northern) PMID:9887327
- Sdf4: (TS28, RT-PCR)
- Irs1: (TS28, RT-PCR)
- Notch1: (TS28, RT-PCR)
- Vps26c: (TS28, northern) PMID:9399594; (TS22, RNA in situ) PMID:12466854
- Gys1 (glycogen synthase 1, muscle): (TS25, western) PMID:21856731
- Nepn: (TS28, RT-PCR) PMID:16990280
- Fzd9: (TS24, RNA in situ) PMID:15226823; (TS28, northern) PMID:10198163
- Hsph1: (TS28, RT-PCR)
- Dazap1: (TS28, northern) PMID:11604102
- Kcnq1: (TS28, RT-PCR) PMID:9799609
- Cox6a2: (TS28, RNase protection) PMID:7592858
- Atp6v1b1: (TS28, RT-PCR) PMID:17971301
- Pon3: (TS28, RT-PCR); (TS28, RT-PCR) PMID:12840045
- Man1a2: (TS26, RT-PCR) PMID:27775065
- Serpinb11: (TS28, RT-PCR) PMID:17562709
- Bax: (TS28, RT-PCR)
- Flnb: (TS27, western) PMID:28175289
- Aff4: (TS28, northern) PMID:16024815
- Cpgi5563: (TS28, RT-PCR) PMID:31354981
- Chrdl2: (TS28, northern) PMID:14660436
- Thbs3: (TS24, immunohistochemistry) PMID:8288588; (TS26, immunohistochemistry) PMID:8288588
- Rnaseh2c: (TS21, immunohistochemistry) PMID:22579044
- Gmnn: (TS28, western) PMID:16924111; (TS28, northern) PMID:16924111
- Dld (dihydrolipoamide dehydrogenase): (TS22, RNA in situ) PMID:17626619
- Myo9a: (TS28, northern) PMID:10409426
- Myo5b: (TS28, RT-PCR) PMID:28077597
- Tnmd: (TS27, northern) PMID:11357195; (TS28, RT-PCR) PMID:11162640
- Fabp6: (TS28, RT-PCR)
- Tle6 (transducin-like enhancer of split 6): (TS28, northern) PMID:11486032
- Pdgfra: (TS28, immunohistochemistry) PMID:23499552; (TS28, knock-in reporter) PMID:23499552
- Fgf21: (TS28, RT-PCR) PMID:28336912
- Serpinb9: (TS28, northern) PMID:9182575
- Mir126a: (TS28, northern) PMID:18694565
- Six3os1: (TS28, RT-PCR) PMID:15703187
- Dusp22: (TS28, northern) PMID:12138158
- Cnot6l: (TS28, western) PMID:21741365
- Ascc1: (TS25, RNA in situ) PMID:26924529
- Wfikkn2: (TS28, RT-PCR) PMID:12595574
- Ccnd1: (TS28, RT-PCR) PMID:28077597
- Map4k4: (TS28, northern) PMID:9135144
- Nras: (TS26, RT-PCR) PMID:27775065
- Fkbp10: (TS25, knock-in reporter) PMID:24777781
- Suco: (TS28, northern) PMID:20440000
- Flnc (filamin C, gamma): (TS20, RNA in situ) PMID:10679933; (TS20, RNA in situ) PMID:15910244; 1 more
- Fxr1: (TS28, RT-PCR) PMID:25313962; (TS28, RT-PCR) PMID:32328638; 2 more
- Eno2: (TS28, RT-PCR); (TS22, RNA in situ) PMID:17626619
- Map2k1: (TS22, RNA in situ) PMID:9149902
- Sned1: (TS28, northern) PMID:15162516
- Gal: (TS28, RT-PCR)
- Rtl1: (TS22, RNA in situ) PMID:15716091
- Slc29a1: (TS28, RT-PCR) PMID:11027664
- Ctnnb1: (TS28, RT-PCR); (TS20, immunohistochemistry) PMID:9638336; 1 more
- Chrna2: (TS28, RT-PCR)
- Myrip: (TS28, RT-PCR) PMID:12221080
- Cd53: (TS28, RT-PCR)
- Pcgf1: (TS28, northern) PMID:11287196
- Myo6: (TS28, western) PMID:28077597; (TS28, RT-PCR) PMID:28077597
- Rgs5: (TS28, RT-PCR); (TS28, knock-in reporter)
- Vsir: (TS28, northern) PMID:21768399
- H2-Q10: (TS28, RT-PCR) PMID:18416856
- Brsk1: (TS28, northern) PMID:19648910
- Dmbt1: (TS28, northern) PMID:10444583
- Cul3: (TS28, western) PMID:10500095
- Cd4: (TS28, RT-PCR)
- Dkk1: (TS28, RT-PCR) PMID:10495270
- Naca: (TS28, RT-PCR) PMID:25313962
- Gsc: (TS28, RT-PCR) PMID:9598346
- Wnt11: (TS28, RT-PCR)
- Irak1: (TS28, northern) PMID:8663605
- Myh1: (TS26, RT-PCR) PMID:26586428; (TS28, western) PMID:11029314; 3 more
- Sele: (TS28, RT-PCR)
- Kcne1: (TS28, northern) PMID:7943198
- Cxcr3: (TS28, RT-PCR)
- Tnnt1: (TS28, RT-PCR) PMID:16124007; (TS28, RT-PCR) PMID:30979723; 2 more
- Ltb (lymphotoxin B): (TS28, northern) PMID:7846035
- Vegfa: (TS28, RT-PCR); (TS28, northern) PMID:9113979; 1 more
- Ass-ps1: (TS27, RT-PCR) PMID:25940086
- Hnrnpa2b1: (TS28, RT-PCR) PMID:28077597; (TS28, western) PMID:28077597
- Rnf20: (TS24, RNA in situ) PMID:15226823
- Col11a1: (TS26, RT-PCR) PMID:8563024; (TS26, RT-PCR) PMID:8530046; 1 more
- Bmpr1b: (TS20, RNA in situ) PMID:7750489
- Hmgn1: (TS22, RNA in situ) PMID:12466854
- Pparg: (TS28, RT-PCR) PMID:23840343
- Flvcr1: (TS28, RT-PCR) PMID:23187127
- Dytn: (TS28, RT-PCR) PMID:17233888
- Nfya: (TS25, western) PMID:34650038; (TS20, western) PMID:34650038; 2 more
- Grb2: (TS25, RNA in situ) PMID:7689150; (TS28, RT-PCR)
- Sytl3: (TS28, RT-PCR) PMID:11243866; (TS28, RT-PCR) PMID:11327731
- Ocln: (TS28, RT-PCR)
- Myf5: (TS28, RT-PCR); (TS28, RT-PCR) PMID:1374351; 8 more
- Map2k4: (TS28, northern) PMID:7997269
- Dkk2 (dickkopf WNT signaling pathway inhibitor 2): (TS28, RT-PCR) PMID:10495270
- Prkd1: (TS28, RT-PCR)
- Rnaseh2a: (TS21, immunohistochemistry) PMID:22579044
- H2-Q5: (TS28, RT-PCR) PMID:18416856
- Pttg1ip: (TS22, RNA in situ) PMID:12466854
- Taf10: (TS20, RNA in situ) PMID:12773572
- Abhd2: (TS28, RT-PCR) PMID:11922611
- Wnt5a: (TS28, RT-PCR)
- Csnk2a1: (TS28, RT-PCR)
- 3110009M11Rik: (TS28, northern) PMID:11247670
- Ccnb1ip1: (TS28, RT-PCR) PMID:17784788
- Six1 (sine oculis-related homeobox 1): (TS20, knock-in reporter) PMID:12834866
- Nav2: (TS23, RNA in situ) PMID:15158073; (TS28, RT-PCR) PMID:15158073
- Psen1: (TS28, RT-PCR)
- Dok5: (TS28, RT-PCR) PMID:19800350
- Pim1: (TS28, northern) PMID:15199164; (TS28, northern) PMID:9294606
- Prnp: (TS26, immunohistochemistry) PMID:19760599
- Ache: (TS27, RNase protection) PMID:8666981; (TS26, RNase protection) PMID:8666981; 1 more
- Cst6: (TS28, RT-PCR) PMID:12393798
- Igsf21: (TS28, western) PMID:28864826
- Cldn14: (TS22, RNA in situ) PMID:12466854
- Rbm42: (TS28, northern) PMID:19170760
- Ezr: (TS28, RT-PCR)
- Slc2a1: (TS28, RT-PCR) PMID:21574244
- Pgf (placental growth factor): (TS28, RT-PCR) PMID:8903720; (TS28, northern) PMID:8903720
- Tbc1d4: (TS28, northern) PMID:11829485
- B3gnt2: (TS28, RT-PCR)
- Sla: (TS28, northern) PMID:7543898
- Dnajc2: (TS28, RT-PCR) PMID:31230751; (TS28, RT-PCR); 1 more
- Psmd11: (TS24, RNA in situ) PMID:15226823
- Etfdh: (TS28, western) PMID:35727412
- Pqbp1 (polyglutamine binding protein 1): (TS28, western) PMID:16190883; (TS26, western) PMID:16190883
- Csf1r: (TS28, RT-PCR) PMID:20504948
- Ambp: (TS21, immunohistochemistry) PMID:12204273
- Tgm3: (TS22, RT-PCR) PMID:15740639; (TS21, RT-PCR) PMID:15740639; 4 more
- Atp1b3: (TS28, northern) PMID:9003452
- Naip1: (TS28, RT-PCR)
- Limk1 (LIM domain kinase 1): (TS28, RT-PCR)
- Vtcn1: (TS28, RT-PCR) PMID:12920180
- Itga9: (TS28, immunohistochemistry) PMID:8601035; (TS20, immunohistochemistry) PMID:8601035; 3 more
- Mapre1: (TS28, RT-PCR)
- Lat2: (TS28, RT-PCR) PMID:11003705
- Camp: (TS28, RT-PCR) PMID:9148921
- Atp6v0c: (TS28, northern) PMID:11441017
- Ptpn11: (TS28, RT-PCR)
- Cisd1: (TS28, RT-PCR) PMID:17376863; (TS28, immunohistochemistry) PMID:17376863
- Zfp54: (TS28, northern) PMID:10384051
- Ltbp3: (TS21, RNA in situ) PMID:7730318; (TS24, RNA in situ) PMID:7730318
- Mrc2: (TS28, northern) PMID:8702911
- Syncrip: (TS25, western) PMID:22357624; (TS28, western) PMID:22357624
- Ell: (TS28, northern) PMID:9037066
- Gldn: (TS28, RT-PCR) PMID:12642876
- Pdia3: (TS28, RT-PCR)
- Ecscr: (TS28, RT-PCR) PMID:19416853; (TS28, northern) PMID:19416853
- Plvap: (TS28, northern) PMID:11401446
- Slc22a28: (TS28, RT-PCR) PMID:19417012
- Morc2a: (TS28, western) PMID:29329290
- Clns1a: (TS28, northern) PMID:9073507
- Smad2: (TS20, immunohistochemistry) PMID:12799085
- Pon2: (TS28, RT-PCR) PMID:12840045
- Hoxd4 (homeobox D4): (TS28, RT-PCR)
- Tead4: (TS22, RNA in situ) PMID:8631987; (TS28, RT-PCR) PMID:17913785; 6 more
- Cer1: (TS28, RT-PCR)
- Gipc1: (TS27, western) PMID:10318831; (TS28, northern) PMID:15527962
- Cd22: (TS28, RT-PCR)
- Flrt1: (TS28, northern) PMID:16872596
- Clec2d: (TS28, immunohistochemistry) PMID:11278931; (TS23, immunohistochemistry) PMID:11278931; 5 more
- Ccndbp1: (TS28, RT-PCR)
- Aplp1: (TS28, northern) PMID:7539437
- C1qtnf5: (TS28, RT-PCR) PMID:17122142
- Supv3l1: (TS28, knock-in reporter) PMID:19937380
- Nefh: (TS28, RT-PCR)
- Asb4: (TS23, RT-PCR) PMID:11820791
- Chd3: (TS28, northern) PMID:9407065
- Gsx1: (TS28, RT-PCR)
- Klf13 (Kruppel-like transcription factor 13): (TS22, immunohistochemistry) PMID:17053787
- Atp2b3: (TS26, RNA in situ) PMID:10434059
- Ift38 (intraflagellar transport 38): (TS28, RT-PCR) PMID:23351563
- Tns1: (TS28, western) PMID:9087448; (TS28, northern) PMID:9087448
- Oprl1: (TS28, RT-PCR)
- Gnpda1: (TS28, northern) PMID:10964516
- Cib2: (TS28, RT-PCR) PMID:18611855; (TS27, northern) PMID:18611855; 5 more
- Tac1: (TS26, immunohistochemistry) PMID:16142452
- Dyrk3: (TS28, northern) PMID:11159515
- Dsg2: (TS28, RT-PCR) PMID:12787123
- B3galnt1: (TS28, RT-PCR)
- Akt2: (TS22, RNA in situ) PMID:9620559; (TS23, RNA in situ) PMID:9620559; 3 more
- Glipr2: (TS28, RT-PCR) PMID:33222586
- Tgfbr2: (TS28, northern) PMID:8119124; (TS22, immunohistochemistry) PMID:9879710; 5 more
- Cav1: (TS28, immunohistochemistry) PMID:29744875
- Cfl2: (TS28, northern) PMID:11809832; (TS22, RNA in situ) PMID:11809832
- Fzd8: (TS28, RT-PCR); (TS28, knock-in reporter)
- Cln5: (TS28, northern) PMID:15207259
- Prelid1: (TS28, northern) PMID:22666421
- Kcnma1: (TS28, RT-PCR)
- Prkcz: (TS28, RT-PCR)
- Racgap1: (TS28, northern) PMID:11287179
- Csrp1: (TS28, northern) PMID:9815145
- Hif1a: (TS28, northern) PMID:9113979; (TS28, northern) PMID:9368100; 3 more
- Hcrtr2: (TS28, RT-PCR) PMID:15256537
- Aire (autoimmune regulator): (TS22, RNA in situ) PMID:12466854
- Klf11: (TS20, RT-PCR) PMID:20201061; (TS27, RT-PCR) PMID:20201061; 2 more
- Chrdl1: (TS28, northern) PMID:11401399
- Selenoh (selenoprotein H): (TS28, northern) PMID:17337453
- Gnao1: (TS28, western) PMID:10480904
- Ckmt2: (TS28, western) PMID:24587121; (TS28, RT-PCR) PMID:24587121
- Drd2: (TS28, RT-PCR)
- AY036118 (cDNA sequence AY036118): (TS28, RT-PCR) PMID:11740862
- Sem1: (TS28, RT-PCR)
- Fhod3: (TS28, RT-PCR) PMID:22509354; (TS25, RT-PCR) PMID:22509354
- Sds: (TS28, RT-PCR) PMID:15757516
- Gcdh: (TS28, RT-PCR)
- Rspry1: (TS26, immunohistochemistry) PMID:26365341
- Lrp6: (TS28, RT-PCR) PMID:15265030
- Sigmar1: (TS28, northern) PMID:14622179
- Lep (leptin): (TS28, RT-PCR)
- Gabrp: (TS28, knock-in reporter)
- Gpr142: (TS28, RT-PCR) PMID:16378626
- Zscan5b: (TS28, RT-PCR) PMID:31155506
- Phlda3: (TS28, northern) PMID:10594239; (TS28, RT-PCR) PMID:10594239; 1 more
- Ucp3: (TS28, northern) PMID:9666083
- Meis1: (TS28, northern) PMID:8950991
- Nr2c2: (TS28, RT-PCR)
- Casp8: (TS28, northern) PMID:9654089; (TS28, northern) PMID:9837723
- Strap: (TS28, northern) PMID:9856985
- Plce1: (TS23, RNA in situ) PMID:12752375; (TS28, RT-PCR) PMID:11146508
- C1ql3 (C1q-like 3): (TS28, RT-PCR) PMID:21378161
- Rap1gds1 (RAP1, GTP-GDP dissociation stimulator 1): (TS24, RNA in situ) PMID:15226823
- Dlst: (TS22, RNA in situ) PMID:17626619
- Mir486: (TS28, northern) PMID:20142475
- Myo18b: (TS28, northern) PMID:12547197
- Apc: (TS28, RT-PCR)
- H2-T23: (TS28, RT-PCR) PMID:18416856
- Otx2: (TS28, RT-PCR) PMID:15703187
- Pkia: (TS28, RT-PCR)
- Tapt1: (TS28, RT-PCR) PMID:17151244
- Pla2g2c: (TS28, RT-PCR)
- Ltf: (TS28, RT-PCR) PMID:15222482
- St14: (TS28, RT-PCR) PMID:20152175
- Sdhd: (TS22, RNA in situ) PMID:17626619
- S1pr4: (TS28, RT-PCR)
- Dgcr2: (TS28, RT-PCR) PMID:14614146; (TS28, RT-PCR)
- Usp2 (ubiquitin specific peptidase 2): (TS28, immunohistochemistry) PMID:14686789; (TS28, northern) PMID:14686789; 2 more
